# alpha-(1->3)-fucosyltransferase activity

Organism: Drosophila melanogaster
Source: Gene Ontology annotations
Aspect: molecular function
Evidence codes: IBA biological aspect of ancestor; IDA direct assay; IMP mutant phenotype

Catalysis of the transfer of an L-fucosyl group from GDP-beta-L-fucose to an acceptor molecule to form an alpha-(1->3) linkage.

Genes annotated directly (1):
- FucTA (alpha1,3-fucosyltransferase A): enables, IDA PMID:15604090; IDA PMID:16314421; IMP PMID:20688784; IMP PMID:21203496; 1 more

Shown not to apply (3):
- FucTD (alpha1,3-fucosyltransferase D): enables, IMP PMID:16314421
- FucTB (alpha1,3-fucosyltransferase B): enables, IMP PMID:16314421
- FucTC (alpha1,3-fucosyltransferase C): enables, IMP PMID:16314421

Identifier: GO:0046920
Synonyms: alpha(1,3)-fucosyltransferase activity; alpha-(1,3)-fucosyltransferase activity; alpha-1,3-fucosyltransferase activity
Parent terms: is a fucosyltransferase activity
Child terms with annotated genes: glycoprotein 3-alpha-L-fucosyltransferase activity (1)
